Organism: Homo sapiens
Source: Gene Ontology annotations
Aspect: biological process
Evidence codes: IEA electronic annotation

Genes annotated directly (1):
- NPR2 (natriuretic peptide receptor 2): involved in, IEA

GO term: vestibulocochlear nerve maturation
A developmental process, independent of morphogenetic (shape) change, that is required for the vestibulocochlear nerve to attain its fully functional state. This sensory nerve innervates the membranous labyrinth of the inner ear. The vestibular branch innervates the vestibular apparatus that senses head position changes relative to gravity. The auditory branch innervates the cochlear duct, which is connected to the three bony ossicles which transduce sound waves into fluid movement in the cochlea.
Identifier: GO:0021647
Parent terms: is a cranial nerve maturation; part of vestibulocochlear nerve development
